microRNA set: proteolysis involved in cellular protein catabolic process
Species: Homo sapiens
Database: miEAA, miRPathDB GO Biological process mature

microRNAs (38):
hsa-let-7b-5p, hsa-miR-100-5p, hsa-miR-103a-3p, hsa-miR-106b-5p, hsa-miR-141-3p, hsa-miR-155-5p, hsa-miR-15a-5p, hsa-miR-15b-5p, hsa-miR-16-5p, hsa-miR-17-5p, hsa-miR-183-5p, hsa-miR-18a-5p, hsa-miR-195-5p, hsa-miR-200a-3p, hsa-miR-200c-3p, hsa-miR-20a-5p, hsa-miR-20b-5p, hsa-miR-21-5p, hsa-miR-22-3p, hsa-miR-26a-5p, hsa-miR-27a-3p, hsa-miR-27b-3p, hsa-miR-331-3p, hsa-miR-3617-5p, hsa-miR-376a-5p,
hsa-miR-424-5p, hsa-miR-4700-5p, hsa-miR-497-5p, hsa-miR-503-5p, hsa-miR-505-5p, hsa-miR-519d-3p, hsa-miR-543, hsa-miR-615-3p, hsa-miR-625-3p, hsa-miR-6789-5p, hsa-miR-6838-5p, hsa-miR-92a-3p, hsa-miR-93-5p
